Organism: Candida tropicalis MYA-3404
Source: Gene Ontology annotations
Aspect: biological process
Evidence codes: IEA electronic annotation

Genes annotated directly (2):
- CRZ1 (DNA-binding transcription factor): acts upstream of or within, IEA
- PHR1 (Phr1p): acts upstream of or within, IEA

GO term: cellular response to calcium ion
Any process that results in a change in state or activity of a cell (in terms of movement, secretion, enzyme production, gene expression, etc.) as a result of a calcium ion stimulus.
Identifier: GO:0071277
Synonyms: cellular response to Ca2+ ion
Parent terms: is a response to calcium ion; is a cellular response to metal ion
